Organism: Homo sapiens
Source: DGIdb

Targets (10):
- BCHE (butyrylcholinesterase): NCI
- BDNF (brain derived neurotrophic factor): NCI
- EDN1 (endothelin 1): NCI
- GAPDH (glyceraldehyde-3-phosphate dehydrogenase): NCI
- GDNF (glial cell derived neurotrophic factor): NCI
- GRIA1 (glutamate ionotropic receptor AMPA type subunit 1): NCI
- IL10 (interleukin 10): NCI
- NTRK1 (neurotrophic receptor tyrosine kinase 1): NCI
- SLC6A3 (solute carrier family 6 member 3): NCI
- TNF (tumor necrosis factor): NCI

Compound: ANESTHETIC AGENT
